Organism: Homo sapiens
Source: Rat Genome Database disease ontology annotations
Evidence codes: IAGP association of genotype and phenotype

Genes annotated directly (1):
- GBE1 (1,4-alpha-glucan branching enzyme 1): IAGP from ClinVar PMID:14755501; IAGP from ClinVar PMID:16528737; IAGP from ClinVar PMID:17576681; 2 more

Disease: GSD IV, Classic Hepatic
Identifier: DOID:9000820
Parent terms: is a glycogen storage disease IV
